Organism: Mus musculus
Source: CellMarker 2.0
Tissue: Intestine
Condition: Invasive adenocarcinoma

Marker genes (1):
- Ly6g (lymphocyte antigen 6 family member G): experiment (PMID 34496236)

Cell type: Granulocyte, Intestine, Invasive adenocarcinoma
Cell Ontology: CL:0000094
Papers: Tumor-initiating stem cell shapes its microenvironment into an immunosuppressive barrier and pro-tumorigenic niche. Cell reports 2021 (PMID 34496236)
